Organism: Homo sapiens
Source: Probes & Drugs

Targets (6):
- ALDH1A1 (aldehyde dehydrogenase 1 family member A1): biochemical pActivity 5.5
- HSD17B10 (hydroxysteroid 17-beta dehydrogenase 10): biochemical pActivity 5.3
- IMPA1 (inositol monophosphatase 1): biochemical pActivity 4.9
- LMNA (lamin A/C): biochemical pActivity 5.15
- RORC (RAR related orphan receptor C): biochemical pActivity 6.43
- TSHR (thyroid stimulating hormone receptor): biochemical pActivity 4.6

Compound: PD225849
